microRNA set: positive regulation of chromosome separation (GO:1905820)
Species: Mus musculus
Database: miEAA, GO Annotations indirect mature

microRNAs (3):
- mmu-miR-124-3p
- mmu-miR-3065-5p
- mmu-miR-9-5p
